regulation of microtubule depolymerization (GO:0031114)
Homo sapiens, miEAA, GO Annotations indirect mature

microRNAs (104):
hsa-miR-92b-3p hsa-miR-519a-3p hsa-miR-154-3p hsa-miR-520e-3p hsa-miR-92a-3p hsa-miR-372-3p hsa-miR-615-3p hsa-miR-27a-3p hsa-miR-130a-5p hsa-miR-6887-5p hsa-miR-1297 hsa-miR-3617-5p hsa-miR-26b-5p hsa-miR-23a-3p hsa-miR-4741 hsa-miR-3688-3p hsa-miR-4758-5p hsa-miR-151a-3p hsa-miR-1587 hsa-miR-520a-3p hsa-miR-3620-5p hsa-miR-7112-3p hsa-miR-7-5p hsa-miR-3148 hsa-miR-4472
hsa-miR-4498 hsa-miR-30d-5p hsa-miR-9-5p hsa-miR-4719 hsa-miR-296-3p hsa-miR-520c-3p hsa-miR-1296-3p hsa-miR-4310 hsa-miR-505-3p hsa-miR-4429 hsa-miR-25-3p hsa-miR-519b-3p hsa-miR-4499 hsa-miR-4492 hsa-miR-23b-3p hsa-miR-411-5p hsa-miR-26a-5p hsa-miR-4447 hsa-miR-4505 hsa-miR-4463 hsa-miR-7109-5p hsa-miR-8077 hsa-miR-27b-3p hsa-miR-328-5p hsa-miR-339-5p
hsa-miR-455-3p hsa-miR-1238-5p hsa-miR-4675 hsa-miR-519c-3p hsa-miR-23c hsa-miR-4481 hsa-miR-302c-3p hsa-miR-4465 hsa-miR-302d-3p hsa-miR-302b-3p hsa-miR-4656 hsa-miR-1237-5p hsa-miR-6077 hsa-miR-4745-5p hsa-miR-363-3p hsa-miR-217-5p hsa-miR-132-3p hsa-miR-513a-5p hsa-miR-6885-5p hsa-miR-34a-5p hsa-miR-5787 hsa-miR-4760-3p hsa-miR-373-3p hsa-miR-762 hsa-miR-222-3p
hsa-miR-2682-3p hsa-miR-302e hsa-miR-6829-5p hsa-miR-367-3p hsa-miR-6807-3p hsa-miR-4711-5p hsa-miR-6781-3p hsa-miR-641 hsa-miR-378g hsa-miR-32-5p hsa-miR-520d-3p hsa-miR-6124 hsa-miR-5001-5p hsa-miR-3937 hsa-miR-7157-5p hsa-miR-6795-5p hsa-miR-298 hsa-miR-4697-5p hsa-miR-380-3p hsa-miR-338-3p hsa-miR-562 hsa-miR-8064 hsa-miR-4488 hsa-miR-5697 hsa-miR-302a-3p
hsa-miR-4282 hsa-miR-510-3p hsa-miR-520b-3p hsa-miR-487a-3p
